Organism: Homo sapiens
Source: Enrichr library Rare Diseases GeneRIF Gene Lists
Set type: genes associated with a disease
Resource: https://www.ncbi.nlm.nih.gov/gene/about-generif

Genes (12):
TSC2, AQP4, MIR487B, ANXA1, TRPS1, DCX, ITGB1, SOX6, GRIA1, AQP1, TSC1, IDH1

Gene set: Subependymoma
